phosphatidylinositol-4,5-bisphosphate binding (GO:0005546)
Caenorhabditis elegans, WormEnrichr library GO Molecular Function AutoRIF Predicted zscore

Set type: genes predicted for the term from their co-expression with genes already linked to it

Genes (200):
T12D8.9, R07C12.2, let-23, dnbp-1, ras-2, nhr-14, maph-1.1, mbl-1, ipla-7, abt-4, unk-1, ptr-21, sma-6, kcc-2, gba-1, F32B5.6, fard-1, fut-8, ketn-1, hum-5, T19D12.2, mab-31, plc-2, zmp-4, ptr-13,
catp-7, R10E8.6, T19D12.6, drh-2, gob-1, pod-2, gid-2, apm-1, C18B2.4, itx-1, F28C1.3, Y102A11A.3, clp-4, alh-8, cpna-1, vha-6, egl-8, K04A8.1, tyr-6, nrfl-1, irg-7, math-27, sma-5, ZK470.2, saeg-1,
alp-1, C33D9.3, F09F7.5, F49E2.2, M04C3.1, F02C12.1, unc-83, nhl-1, clh-1, C18E9.9, bcat-1, B0303.11, lpin-1, nhr-27, pmt-1, F56D5.6, ZK121.2, R31.2, cdap-2, adah-1, C44H9.5, pes-7, F41C3.2, nhr-5, ttr-41,
pfas-1, F09G2.1, gcy-28, zig-12, wdr-62, rig-6, sma-10, F42G2.2, pgp-11, fshr-1, T28F3.8, hpo-34, F40F8.5, F55H12.3, kin-2, scav-1, ifo-1, ifb-1, sma-4, T02C5.1, vha-11, klp-4, H10D12.2, nhx-4, math-4,
fbl-1, F46H5.7, egl-15, F46G10.2, dnj-20, Y43C5A.2, rskn-2, pmp-4, C10G8.8, T21C9.6, gei-1, adt-2, par-1, R09H10.5, trak-1, K02C4.5, F07A11.4, syx-2, dec-7, hxk-2, acl-7, R07E3.1, scpl-1, tax-6, gon-2,
kola-2, mlk-1, ppm-2, ads-1, itr-1, lec-5, K02D10.1, T01E8.1, Y47G6A.5, tep-1, ZK1055.6, K09E9.1, mop-25.1, ncr-1, cest-26, camt-1, C23H3.2, C34F6.10, ceh-18, yap-1, math-3, bar-1, klf-1, gcp-2.1, nkb-3,
B0302.5, C46G7.2, kgb-1, ptr-24, lev-11, lfe-2, F40A3.1, F13D2.1, soc-2, hir-1, math-26, sir-2.2, ampd-1, eat-17, cest-32, mlc-2, tdo-2, F22E12.1, cyp-33C7, zipt-13, gyg-1, acy-3, msi-1, F54D1.6, dapk-1,
cah-3, Y51A2D.13, hmit-1.3, tre-4, hsp-25, C49A9.9, sesn-1, kola-5, ets-4, T23F2.2, mth-1, C18B2.5, unc-82, prk-1, gly-6, C38H2.2, egl-44, F55A11.6, hum-8, dct-6, smp-2, dlk-1, hrg-11.3, tps-1, vhp-1
